Gene set: Alzheimer Disease
Species: Homo sapiens
Database: Enrichr library GeDiPNet 2023
Set type: genes associated with a disease
Resource: http://gedipnet.bicnirrh.res.in/

Genes (380):
A2M ABCA1 ABCA7 ABCA8 ABCB11 ABI3 ACE ACHE ACKR2 ACSL6 ADAM10 ADAMTS1 ADAMTS4 ADGRF2P AFF1 AGBL1 AGFG2 AHCYL1 AHI1-DT AHNAK AICDA AKAP9 ALDH1A2 ALOX12-AS1 ALPK2
AMFR ANKRD31 ANKRD55 ANO3 ANO4 AP2A2 AP4M1 APH1B APOB APOC1 APOC1P1 APOC2 APOC4 APOC4-APOC2 APOE APP ARAP2 ARC ARHGAP20 ARK2C ARL17B ARVCF ATP5F1A ATXN7L1 BACE1
BAX BCAM BCAS3 BCHE BCKDK BCL2 BCL3 BDNF BIN1 BLOC1S3 BMPER BZW2 C10orf71 CACNA1G CADPS2 CALM1 CASP3 CASS4 CASTOR3P CBLC CCDC134 CCDC83 CCDC89 CCRL2 CD2AP
CD33 CDC42SE2 CDH13 CDKAL1 CEACAM19 CEACAM20 CEACAM22P CELF1 CELF2 CFAP20DC CHN2 CHRNA2 CHRNA7 CHRNB2 CLASRP CLEC16A CLMN CLPTM1 CLU CNTNAP2 COL12A1 COL18A1 COL4A4 COLGALT2 COX10-DT
CR1 CR1L CRADD CRH CSF1R CSMD1 CST3 CTNNA2 CYCS CYP2D6 CYP46A1 CYP8B1 DCAF7 DCHS2 DDX25 DHCR24 DLX5 DMXL1 DPYSL2 DSCAML1 DSG2 DST EDEM2 EIF2S1 EIF3E
ELMO1 ENO1 EPDR1 EPHA1 EPHA1-AS1 EPHX2 ERCC6L2-AS1 ESR1 EXOC3L2 EXOC4 EYA4 F13A1 F2 FAM181A FAM181A-AS1 FARP1 FBXL7 FERMT2 FGF10 FMN2 FNIP1 FRMD4A G3BP1 GAB2 GABRA2
GABRG3 GAPDHS GATA1 GEMIN7 GEMIN7-AS1 GGACT GLIS3 GOLIM4 GPC6 GPR141 GRN GSK3B GULOP HECW1 HERC2 HFE HLA-DRB1 HLA-DRB5 HMOX1 HSPG2 HYI IDE IGF1 IGF1R IGF2
IGF2R IGSF23 IL19 IL1B IL34 IL6 IL6-AS1 IL6R INHCAP INPP5D INS INSIG1 INSR IQCK IRF2 ITSN2 KAT8 KAZN KCNN2 KDM1B KRABD1 L3MBTL4 LAMA1 LAMP1 LARS1
LEP LINC00343 LINC00972 LINC01508 LINC01567 LINC01712 LINC01725 LINC01965 LINC02008 LINC02268 LINC02325 LINC02653 LIPG LRAT LTBP2 LUZP2 MADD MAILR MAOB MAPK7 MAPT MARK4 MED12L MEF2C-AS1 MEGF10
MEIKIN MEIOSIN MICAL2 MIR100 MIR146A MIR296 MIR3622B MIR375 MIR4467 MIR505 MIR708 MIR766 MOBP MPO MPZL1 MS4A4A MS4A4E MS4A6A MSH2 MTHFD1L MTHFR MYO16 NCS1 NCSTN NDUFA12
NDUFAF6 NECTIN2 NFIC NIT2 NKAIN2 NKAIN3 NKPD1 NOS3 NPY OSBPL6 OTOF OVCH1-AS1 PALM2AKAP2 PARVB PCDH11X PDCD1LG2 PDE7B PGAM5P1 PGRMC1 PHF14 PICALM PILRA PLAU PLCG2 PLPP4
PLXNA4 PMS2CL PMS2P1 PNPLA7 PPARG PPP1R37 PPP1R3B PPP1R42 PRNP PRRC2C PSEN1 PSEN2 PTK2B PTPRG PVR PYY RAB3D RAPGEF6 RBFOX1 REL-DT RELB RELN RSPO4 SAP30L SCARB1
SCIMP SDR42E2 SETD7 SGK1 SGK3 SH2D4B SH3RF1 SIMC1 SLC12A2-DT SLC16A7 SLC24A4 SLC25A48 SLC2A4 SLC30A4 SLC30A6 SLC4A8 SLC8A1-AS1 SNAR-I SNX9 SOD2 SORCS3 SORL1 SP6 SPI1 SPON1
SPPL2A SPRED2 SQSTM1 ST18 ST6GAL1 STAG3 STAG3L5P STAG3L5P-PVRIG2P-PILRB STEAP1B STK32B STRADA SUCLG2 SYNJ1 SZT2 TCAM1P TCF7L2 TENM3-AS1 TF TFAM TGFB2 TGM6 THSD4 TLN2 TMC5 TMEM132C
TNF TNRC6A TOMM40 TPI1 TPP1 TREM2 TRIM51CP TRIP4 TRIQK TRPC4AP TRPM1 TSPAN16 TSPOAP1-AS1 TULP4 UBE2L3 UBXN11 UNC5C VAT1L VCP VEGFA VSNL1 WAC WDR41 WWOX ZAP70
ZCWPW1 ZNF232 ZNF292 ZNF813 ZNF862
